Transcription factor: ZNF860 (zinc finger protein 860)
Species: Homo sapiens
Database: ChEA3 tissue library, osteoblast
Content: genes co-expressed with the factor in samples of this tissue

Co-expressed genes (300):
MAP1LC3B, IGFBP7, HERPUD1, DMD, SERPINA3, RAP1GDS1, HACD2, ADM2, RTN4, RAB6B, GNA14, SOWAHB, MYADML2, KLHL4, SRSF8, PCDHA7, GOLGA2P9, IGFBP2, TGFB2, C19orf18, DLG1, KRTAP5-2, INPP5F, PCDHA12, DUSP8,
AFAP1L2, PCDHB2, TMEM267, CLDN1, PCDHB10, PCDHA2, TM6SF1, BMP1, CLSTN2, SERTAD4, PCDHAC1, ZC3H7A, GOLPH3, ATAD1, PCDHA14, CDKN2B, ACTR10, CAP2, OVCH2, ARHGAP9, SYT8, AC074141.3, ME1, FZD6, DNAJB9,
MMP23B, RP11-288C17.1, FIBIN, SPINK5, MPP7, RP11-550F7.1, FNBP1L, LRATD2, FILIP1L, GOLGA8S, ZNF547, PKIB, XBP1, PRDM11, CTD-2544L4.1, ANKDD1B, ZFAND3, F2RL2, BMS1P16, RP3-497J21.1, UBE2E2, ZNF561, LGI3, NDFIP1, PKP2,
VCPKMT, SLC18A3, CPE, PRR15, FBLL1, CMTM3, ZSCAN21, RP11-460E7.8, FBP2, DCHS2, NRBF2, LAMB1, CACNA1H, PGM3, MPZL2, PCDHA3, CBS, BGN, XKR6, TRIM62, TSC22D3, SPARC, PGBD4P8, BMS1P9, RP11-561B11.2,
ACHE, L3HYPDH, MMP23A, OSTC, PEX11B, RP11-17M15.2, GPC4, SLC46A3, STYXL2, GPX8, COL4A5, TERF2IP, SCN9A, RP11-460N11.2, BMS1P13, LHX8, AKIRIN1, NTM, POGLUT2, DDX11L16, GALNT10, TMEM63C, CHAT, PAPPA, ITM2B,
IZUMO4, MTX1LP, SHTN1, IGDCC4, TMEM151A, CERKL, LAMA5, SMARCA1, NALCN, BMS1P10, PCDHAC2, PCDHB14, CMAHP, PCDHGA3, PCDHA11, NCOA3, MTERF2, SYT16, TPD52L1, RP4-635E18.9, KCNH8, LIG4, CLEC18B, ST7, CAMTA2,
PNCK, ANO9, PURG, PCDHA8, STK10, SEC14L1, PCDHA5, NIPA2, REEP5, UTP14C, F2R, COG5, SNAP23, SORT1, NUDT17, ARL6IP5, AMIGO2, EXOC3L2, LAMP3, ATF6, ATP1B1, PDLIM7, DYSF, MEF2A, CDC42SE1,
CALY, MIOX, CICP3, IFNGR2, C17orf107, RNASEH1P2, ITGA4, GFPT1, TTC13, SINHCAFP1, APBB2, RGPD2, FAM219B, EXOC2, DNAJB4, RNASEH1P1, PRSS16, LARP6, SH3GLB1, ANKRD46, COL11A1, GLRA4, GLUD1P3, ST6GAL2, CTIF,
SLC30A5, RANBP17, AC010091.1, UBE2H, EPHA2, H3P16, ERLEC1, OPN3, ZDHHC11, MMRN1, SLC6A9, CARM1LP, MAGED2, FAR2P4, SPEG, ITGA11, STK40, C2orf66, ATP2B3, SH3BGRL, AKAP10, ALOX5AP, COL4A2, ABC13-48559800H2.1, WHR1,
UBFD1, GP1BB, TMEM125, THBS3, BRSK2, PHKA1, CSPG4P13, CALML6, RP11-326C3.4, SLC39A13, SPARCL1, GPR107, CTD-2331H12.5, AC068279.3, PALLD, CLTCL1, SCRG1, PRSS35, KRTAP5-1, RPL9P25, SFRP2, TLL1, COL5A1, MFAP2, B4GALNT4,
SEPTIN5, PLGLB2, CCNI2, FAR2P2, PCK2, PCDHB17P, SLC22A14, RNF121, DEGS1, PSAT1, ASNS, COL5A2, RPS4XP15, TAS2R10, SHC2, TOR1B, GOLGA8K, ADAM23, ASPDH, GLT8D2, PRKAB2, CLN8, CD58, ZNF416, ATP10D,
PXDN, RAB23, NARS1, PABPC1L2A, ATP6AP2, GARIN1A, MT-ND3, IFRD1, ATRNL1, AC104131.1, ZNF467, ABCB1, MLN, ABCA11P, PJVK, SH2D3C, CELSR3, ZSCAN9, BBS10, HRH2, CDC16, ZFP69B, DPY19L4, RAB9B, GTF2H2C_2
